ITFG2
Homo sapiens, Enrichr library BioPlex 2017

Set type: proteins that physically interact with the named protein or belong to its complex
Resource: http://bioplex.hms.harvard.edu/

Genes (12):
- BTN2A1 (butyrophilin subfamily 2 member A1)
- C1QTNF2 (C1q and TNF related 2)
- DEPDC5 (DEP domain containing 5, GATOR1 subcomplex subunit)
- HSPB9 (heat shock protein family B (small) member 9)
- INPP5A (inositol polyphosphate-5-phosphatase A)
- KICS2 (KICSTOR subunit 2)
- KPTN (kaptin, actin binding protein)
- PROSER2 (proline and serine rich 2)
- SAMTOR (S-adenosylmethionine sensor upstream of mTORC1)
- SH3PXD2B (SH3 and PX domains 2B)
- SZT2 (SZT2 subunit of KICSTOR complex)
- VWCE (von Willebrand factor C and EGF domains)
